Relations of Homo sapiens CAPN6 in MSigDB transcription factor motif sets, through Pathway Commons

CAPN6 has its expression controlled by ATF4; BACH1; BACH2; CEBPB; IL10; JUN; LEF1; MEIS1; NFE2; NFE2L2; NR3C1; OR5I1; STAT5A; TFCP2; TGIF1; ZEB1.